Organism: Homo sapiens
Source: KEA3, ARCHS4.coexp library
Content: genes co-expressed with the kinase across public RNA-seq samples

Co-expressed genes (300):
AASS, ABCA1, ACVR2A, ACVR2B, ADAM10, ADGRL2, ADNP, AEBP2, AGO1, ANKRD40, ANP32E, ANTXR1, AQR, ARF6, ARID2, ARRDC3, ASPM, ATP11C, ATRX, BAG4, BARD1, BCAT1, BEND3, BIRC5, BNIP3P13,
BNIP3P16, BNIP3P17, BNIP3P31, BNIP3P42, BUB1, BZW1, CACHD1, CACUL1, CALU, CAPZA1, CASK, CBX5, CCND2, CCNG1, CCNI, CDH11, CDH2, CDK1, CDON, CDV3, CENPE, CENPF, CENPI, CEP97, CER1,
CHD1, CHD7, CHML, CHP1, CHSY1, CIP2A, CKAP2, CKAP5, CNOT9, CNTNAP2, COL4A5, COLGALT1, COPB1, CPS1, CREB1, CRIPTO, CSNK1A1, CSRP2, CTNNB1, CXADR, DAAM1, DCP2, DCUN1D1, DCUN1D4, DDX3X,
DENND6A, DEPDC1, DERL2, DICER1, DNA2, DNAJA2, DPYSL2, EAF1, ECT2, EFNA5, EFNB2, EIF2S3, EIF4B, EIF4E, ELMOD2, ELOVL6, ENAH, ETNK1, EXOC5, EXTL2, FAM117B, FAM234B, FANCL, FERMT2, FSTL1,
FUBP1, FZD7, G3BP1, GDI2, GNAI3, GNB4, GPC6, GPX8, GTF2E1, HAS2, HELLS, HMGCS1, HNRNPA2B1, HNRNPH1, IDH1, IGDCC4, IGF2BP1, IPO5, IPO7, ITGAV, JRKL, KIF20B, KIF23, KPNA2, KPNA4,
LAMA1, LCLAT1, LCOR, LDHB, LGR4, LIFR, LIN28B, LIN7C, LIX1, LRP6, LSM12, MAD2L1, MAP1B, MAPK1IP1L, MAPK6, MARCHF6, MARCKS, MGA, MIB1, MID1, MIER1, MIMS1, MIR1915HG, MMS22L, MOB1A,
MORF4L1, MORF4L2, MPDZ, MTPAP, MYH10, N4BP2, NAA15, NAP1L1, NCAPG, NHSL1, NPY4R, NR6A1, NUFIP2, NUP155, NUP43, NUP50, OPN1SW, PAFAH1B2, PANK3, PAPOLG, PDS5B, PGM3, PHACTR2, PHF6, PKD2,
PKN2, PLEKHA8, PLXDC2, PPP1CB, PPP3CA, PPP6R3, PRKD3, PRKDC, PRTG, PTAR1, PTBP2, PTEN, PTGFRN, PTPRG, QKI, QSER1, RAD21, RAI14, RANBP17, RANBP2, RAP2B, RAP2C, RASSF8, RBBP4, RDX,
RHOBTB3, RIF1, RNF217, RO60, RPL23AP55, RYK, SALL4, SAMD8, SAR1A, SBNO1, SDK2, SEMA3A, SEPTIN10, SEPTIN11, SEPTIN2, SERINC5, SESN3, SET, SGPL1, SHISA2, SIKE1, SINHCAF, SKA2, SKIC3, SKIDA1,
SKIL, SLC16A1, SLC30A7, SLC35F2, SLC38A2, SLC39A10, SLC39A9, SLC4A7, SLC6A15, SMAD2, SMAD4, SMARCA1, SMARCAD1, SOX11, SOX4, SPCS3, SPRED1, SRGAP2, SRGAP2B, SRGAP2C, SRP9, SRSF3, SRSF6, STRN3, SUGT1,
TAOK1, TASOR, TBL1XR1, TEAD1, TENM4, THRAP3, TIA1, TLK1, TMEM167A, TMEM170A, TMEM33, TMEM41B, TMEM47, TMPO, TMTC3, TNPO1, TOP2A, TOR1AIP2, TP53BP1, TRIM59, TSPYL1, TUB, TULP4, UBA6, UBE4A,
UGCG, USP22, USP31, VMA21, WDFY3, WNK3, WNT3, WNT5A, WWC2, XPO1, XRCC5, YES1, YWHAZ, ZFX, ZFYVE16, ZIC2, ZIC3, ZMYM4, ZNF121, ZNF286A, ZNF451, ZNF518B, ZNF738, ZNF880, ZSWIM6

Kinase: TGFBR1 (transforming growth factor beta receptor 1)
